Bowen-Conradi syndrome
Saccharomyces cerevisiae S288C, Alliance of Genome Resources disease annotations

A syndrome that is characterized by growth delays, failure to thrive and malformations of the head and face that results in infantile death, has material basis in homozygous mutation in the EMG1 gene on chromosome 12p13.

Identifier: DOID:0050684
Synonyms: Bowen-Conradi Hutterite syndrome; Bowen Hutterite syndrome; BWCNS
Parent terms: is a autosomal recessive disease; is a syndrome; is a Fetal Growth Retardation; is a Psychomotor Disorders
Evidence codes: IEA electronic annotation; ISS sequence or structural similarity

Associated genes (1):
- EMG1 (18S rRNA pseudouridine methyltransferase): implicated via orthology, IEA based on EMG1 (Hsa), Emg1 (Mmu) | implicated, ISS based on EMG1 (Hsa) PMID:28542158; ISS based on EMG1 (Hsa) PMID:26676230
